Curated Gene Ontology annotations of one organism
Evidence codes: ISS sequence or structural similarity

mitochondrial inner membrane (cellular component, GO:0005743)
- MT-CYB (Cytochrome b): located in, ISS

Organism: Myotis leibii
